Organism: Homo sapiens
Source: ChEA3 tissue library, cervix
Content: genes co-expressed with the factor in samples of this tissue

Co-expressed genes (300):
C4orf36, METTL2B, SCAND3, KCNB1, RP11-286N22.8, CENATAC, ABRAXAS1, TFDP2, GPR143, FAAP20, CCDC38, SLC35E2A, ZNF17, RILPL1, BCAS3, ENDOV, SAR1B, TMEM120B, GSTO2, EPB41L4A, GYG2P1, ZNF8, ZNF264, IRAK1BP1, GABPB2,
BCAS4, IDI2, KLB, CRIPTO, ANKLE2, AC083855.5, PGPEP1, FANCD2OS, ST6GALNAC2, GPR137C, COQ6, KANK3, MTCO3P20, CENPL, GNRHR2, KCNV1, ACSBG1, ZNF543, SCN3B, ZNF440, ORAI2, EIF1AD, COX18, ZNF552, LRTOMT,
PCDHB16, TMEM116, KLHL35, DRC9, TRIM41, GFI1B, TULP2, TADA2B, WDR97, PDE6A, TUBD1, TGIF1, ARL10, AC004076.7, MGAT4C, TMEM107, ASB3, TAF8, RP11-465K4.4, PLPPR3, PYGM, DNM1P46, ZNF354B, CCDC125, RP11-397P13.6,
BEST3, RP4-620E11.5, SLC27A5, OPRD1, DIPK1A, SNHG32, METRNL, DUSP4, UGT1A1, RP11-111M22.2, ZNF3, KLRD1, FBXL18, NUAK2, RP11-365D23.2, CALM2P2, MBD5, ZNF101, MCCD1, PRKAB1, TRMT10B, USP32P1, ARFRP1, ILKAP, ABCC9,
LRWD1, LRMDA, KIAA2012, BEST1, KANSL1L, SSTR2, ZNF670-ZNF695, THAP6, FNBP1P1, KRT8P29, TRAPPC2, SEC14L6, RP3-522J7.5, RP11-201O14.2, IFT22, CNKSR3, SFXN5, RP11-455G16.1, CABLES2, C12orf57, LIPC, TMEM67, RP11-430C7.2, CA14, PDE4C,
PPIAP17, ING1, CHMP1B, AMOTL2, ANKLE1, TYW5, LOC102724594, NUP210L, COX6CP11, C12orf60, ZNF432, AC008072.1, RP11-153M7.3, C15orf40, ZNF789, RP11-117N2.2, KCTD18, CAND2, CSRNP1, SLC19A3, ALG11, CSKMT, CTC-571O20.1, CHRNA7, KRABD2,
PARP15, POMZP3, CPAMD8, MECOM, TIMM10B, PGBD5, COL28A1, TRARG1, DR1, ZSCAN30, ZNF365, AMT, HNRNPA3P9, RP11-744K17.8, YIPF4, CTD-2554C21.2, EMC3-AS1, RP11-542C16.2, PMS2CL, RPL29P14, WHAMMP3, C16orf90, PSD, SNIP1, MCF2L,
ZNF814, PCID2, RP11-478H13.4, RP11-560O20.1, IQCN, RBM14-RBM4, AC019206.1, PGBD4, VSIG1, CCDC142, LEKR1, P2RX2, LRCH3, HNRNPA1P54, PANK2, CMYA5, GOLGA2P9, ZNF519, ATCAY, RPS20P21, PEX16, OR7E23P, KCNJ6, ZNF778, RP11-79M21.3,
HORMAD2, H2AC19, TP53TG5, GOLGA8R, GSG1, PLCB4, DCC, TTC21A, ZKSCAN1, RP1-192P9.1, ACADSB, TOGARAM2, MYH7B, RPL12P42, PLA2G4D, CNTN2, GPR4, SCD5, ADAMTSL4, KLF3P2, KCNH6, HTN1, ZNF791, SLC25A2, KCNA7,
CTA-85E5.7, AK3P5, TMEM138, LRRC43, PAAF1, ZNF250, PARP8, PDE12, PIGCP2, CCDC144NL, RP11-60C6.8, ZNF548, CATSPER2, IFNNP, TRNT1, OR10B1P, IL11, FAM180A, CDC42EP2, SRGAP1, UBOX5, ST3GAL2, ESRRG, RP11-333E13.2, SH2D6,
TSLIG3C, OR11M1P, DMGDH, AL354828.2, ZNF669, NIBAN3, SLC35E3, AC138517.6, TCEANC2, RP11-74M13.4, OR6X1, RPS6KL1, CCDC157, DRC8, FTLP8, RP11-10O17.1, ITIH1, CFAP74, AFG2A, SLFN12L, RPL7P35, FUT2, TMEM212, RP11-59D5__B.3, IMP3P2,
RP11-633G11.1, DCAF16, FABP5P5, CH17-38B12.4, POLN, RP11-479I16.2, PATL2, TSPAN19, RASL10A, SLA2, TMC5, WFDC11, HELB, CRACR2A, CRIPTOP2, GRAMD4P3, SLC39A5, RP11-215G15.4, RP11-708L7.9, CTD-2349B8.1, CEP112, CPA1, RP11-408I18.9, ABHD14A-ACY1, DYNC2LI1

Transcription factor: ZNF561 (zinc finger protein 561)
